tRNA 5-taurinomethyluridine synthase activity
Escherichia coli K-12, Gene Ontology annotations

Catalysis of the reaction: 5,10-methylenetetrahydrofolate + taurine + GTP + H2O + uridine34 in tRNA + A = 7,8-dihydrofolate + GDP + phosphate + 5-taurinomethyluridine34 in tRNA + H+ + AH2.

Identifier: GO:0160236
Parent terms: is a transferase activity; is a catalytic activity, acting on a tRNA
Aspect: molecular function
Evidence codes: IBA biological aspect of ancestor

Genes annotated directly (1):
- mnmG (5-carboxymethylaminomethyluridine-tRNA synthase subunit MnmG): contributes to, IBA
